P2Y purinoceptor 12 (P2RY12)
Therapeutic Target Database, successful target

Gene: P2RY12
Synonyms: SP1999; P2Y12 platelet ADP receptor; P2Y12; P2Y(cyc); P2Y(ADP)P2Y purinoceptor 12; P2Y(ADP); P2Y(AC); P2T(AC); P2RY12; Nucleotide P2Y(12) receptor; Adenosine P2Y12 receptor; ADPG-R; ADP-glucose receptor
Class: GPCR rhodopsin
Function: Receptor for ADP and ATP coupled to G-proteins that inhibit the adenylyl cyclase second messenger system. Not activated by UDP and UTP. Required for normal platelet aggregation and blood coagulation.

Drugs by highest clinical status
Approved: Prasugrel (inhibitor); Cangrelor (antagonist); Clopidogrel (antagonist); Brilinta (antagonist)
Phase 2: INS-50589 (modulator)
Phase 1: Elinogrel (antagonist); ARL-67085 (agonist)
Investigative: R-138727 (antagonist); PMID22984835C20o (antagonist); PSB-0739 (inhibitor); BX 667 (antagonist); PRT-060096 (antagonist); pCMPS (antagonist); INS49266 (antagonist); ARL66096 (antagonist); PMID22984835C4 (antagonist); [3H]PSB-0413 (antagonist); PSB-0702 (inhibitor); PMID23083103C4 (antagonist); BX 048 (antagonist); 2MeSAMP (antagonist); 2MeSADP (agonist); adenosine diphosphate (agonist)
